Organism: Homo sapiens
Source: Gene Ontology annotations
Aspect: biological process
Evidence codes: IEA electronic annotation; ISS sequence or structural similarity

Genes annotated directly (3):
- HEY2 (hes related family bHLH transcription factor with YRPW motif 2): involved in, ISS; IEA
- HEY1 (hes related family bHLH transcription factor with YRPW motif 1): involved in, ISS
- NOTCH1 (notch receptor 1): involved in, ISS; IEA

Further genes annotated to more specific terms (2):
- DLL1 (delta like canonical Notch ligand 1)
- RBPJ (recombination signal binding protein for immunoglobulin kappa J region)

GO term: arterial endothelial cell differentiation
The process in which a relatively unspecialized endothelial cell acquires specialized features of an arterial endothelial cell, a thin flattened cell that lines the inside surfaces of arteries.
Identifier: GO:0060842
Parent terms: is a blood vessel endothelial cell differentiation
Child terms with annotated genes: arterial endothelial cell fate commitment (2)
